Organism: Homo sapiens
Source: Harmonizome dataset GeneRIF Biological Term Annotations
Set type: biological term
Association: gene-biological term associations from literature-supported statements describing functions of genes
Measurement: association by literature curation

Genes (10):
C12orf57 CHM COL2A1 CRB1 HLA-DQB1 HLA-DRB1 RAX RHO TEAD1 VPS13B

Gene set: chorioretinal
